Organism: Mus musculus
Source: miEAA, miRTarBase mature

microRNAs (21):
- mmu-miR-298-5p
- mmu-miR-339-5p
- mmu-miR-1199-5p
- mmu-miR-3089-5p
- mmu-miR-10b-5p
- mmu-miR-876-5p
- mmu-miR-709
- mmu-miR-3082-5p
- mmu-miR-10a-5p
- mmu-miR-541-5p
- mmu-miR-218-5p
- mmu-miR-466j
- mmu-miR-466m-5p
- mmu-miR-338-3p
- mmu-miR-1195
- mmu-miR-532-5p
- mmu-miR-466h-5p
- mmu-miR-669m-5p
- mmu-miR-511-5p
- mmu-miR-466n-5p
- mmu-miR-706

microRNA set: 2810006K23Rik
